GO0000164 protein phosphatase type 1 complex
Homo sapiens, miEAA, miRWalk GO mature

microRNAs (24):
- hsa-miR-186-5p
- hsa-miR-92b-3p
- hsa-miR-16-5p
- hsa-miR-221-3p
- hsa-miR-744-5p
- hsa-miR-505-3p
- hsa-miR-192-5p
- hsa-miR-335-5p
- hsa-miR-93-5p
- hsa-miR-23b-3p
- hsa-miR-15b-5p
- hsa-miR-92a-3p
- hsa-miR-215-5p
- hsa-miR-103a-3p
- hsa-miR-125b-5p
- hsa-miR-19b-3p
- hsa-miR-130b-3p
- hsa-miR-17-5p
- hsa-miR-18a-5p
- hsa-miR-425-5p
- hsa-miR-615-3p
- hsa-miR-769-5p
- hsa-miR-122-5p
- hsa-miR-26b-5p
